L-phenylalanine transmembrane transporter activity (GO:0015192)
Mus musculus, miEAA, GO Annotations indirect mature

microRNAs (22):
mmu-miR-149-5p, mmu-miR-1b-5p, mmu-miR-297b-3p, mmu-miR-324-3p, mmu-miR-329-3p, mmu-miR-342-3p, mmu-miR-3473c, mmu-miR-362-3p, mmu-miR-377-3p, mmu-miR-466a-3p, mmu-miR-466b-3p, mmu-miR-466c-3p, mmu-miR-466d-3p, mmu-miR-466e-3p, mmu-miR-466f-3p, mmu-miR-466i-3p, mmu-miR-466m-3p, mmu-miR-466o-3p, mmu-miR-466p-3p, mmu-miR-467g, mmu-miR-707, mmu-miR-7b-5p
